# CCUUCUC

Organism: Rattus norvegicus
Source: miEAA, miRBase Seed family mature

microRNAs (1):
rno-miR-320-5p
